Organism: Xenopus tropicalis
Source: Gene Ontology annotations
Aspect: biological process
Evidence codes: IBA biological aspect of ancestor

Genes annotated directly (1):
- rab3gap2 (RAB3 GTPase activating non-catalytic protein subunit 2): involved in, IBA

GO term: establishment of protein localization to endoplasmic reticulum membrane
The directed movement of a protein to a specific location in the endoplasmic reticulum membrane.
Identifier: GO:0097051
Synonyms: establishment of protein localisation in endoplasmic reticulum membrane; establishment of protein localization in endoplasmic reticulum membrane
Parent terms: is a establishment of protein localization to endoplasmic reticulum; is a establishment of protein localization to membrane
